Organism: Candida albicans SC5314
Source: Candida Genome Database phenotype annotations (part 1 of 2)

Genes whose perturbation gives this phenotype (407):
- AAP1: null, heterozygous diploid, competitive growth, solid SLAD media PMID:20949076
- ADH5: null, heterozygous diploid, competitive growth, solid SLAD media PMID:20949076
- AHP2: null, heterozygous diploid, competitive growth, solid SLAD media PMID:20949076
- ALD5: null, heterozygous diploid, competitive growth, solid SLAD media PMID:20949076
- ALO1 (D-arabinono-1,4-lactone oxidase): null, heterozygous diploid, competitive growth, solid SLAD media PMID:20949076
- ALS2: null, heterozygous diploid, competitive growth, solid SLAD media PMID:20949076
- ALS5 (Als5p): null, heterozygous diploid, competitive growth, solid SLAD media PMID:20949076
- APM4: null, heterozygous diploid, competitive growth, solid SLAD media PMID:20949076; null, homozygous diploid, classical genetics, Unable to filament inside macrophages, but able to replicate in yeast form PMID:41178127
- ARC1: null, heterozygous diploid, competitive growth, solid SLAD media PMID:20949076
- ASC1: null, homozygous diploid, classical genetics PMID:21221944
- ASH1: null, homozygous diploid, classical genetics, solid SLAD or embedded in agar PMID:12436263; null, heterozygous diploid, competitive growth, solid SLAD media PMID:20949076
- ASM3: null, heterozygous diploid, competitive growth, solid SLAD media PMID:20949076
- ATP1: null, heterozygous diploid, competitive growth, solid SLAD media PMID:20949076
- BEM2: null, heterozygous diploid, competitive growth, solid SLAD media PMID:20949076
- BMH1: reduction of function, heterozygous diploid, classical genetics, embedded in YPS agar, mutant allele integrated at URA3 in bmh1 homozygous null background PMID:15549319
- BRG1: null, homozygous diploid, systematic mutation set, YEPD medium at 30 deg C; SD or YEPD media at 37 deg C, strongly decreased PMID:20041210
- BUD2: null, homozygous diploid, classical genetics, agar invasion in 20% fetal bovine serum PMID:33051364
- BUD5: null, heterozygous diploid, competitive growth, solid SLAD media PMID:20949076
- C1_13090W_A: null, heterozygous diploid, competitive growth, solid SLAD media PMID:20949076
- C2_00530W_A: null, heterozygous diploid, competitive growth, solid SLAD media PMID:20949076
- C2_02360C_A: null, heterozygous diploid, competitive growth, solid SLAD media PMID:20949076
- C2_02650C_A: null, heterozygous diploid, competitive growth, solid SLAD media PMID:20949076
- C3_02980C_A: null, heterozygous diploid, competitive growth, solid SLAD media PMID:20949076
- C3_04600C_A: null, heterozygous diploid, competitive growth, solid SLAD media PMID:20949076
- C5_04040C_A: null, heterozygous diploid, competitive growth, solid SLAD media PMID:20949076
- C6_01260W_A: null, heterozygous diploid, competitive growth, solid SLAD media PMID:20949076
- CAALFM_C100310WA: null, heterozygous diploid, competitive growth, solid SLAD media PMID:20949076
- CAALFM_C100830WA: null, heterozygous diploid, competitive growth, solid SLAD media PMID:20949076
- CAALFM_C101160CA: null, heterozygous diploid, competitive growth, solid SLAD media PMID:20949076
- CAALFM_C101400CA: null, heterozygous diploid, competitive growth, solid SLAD media PMID:20949076
- CAALFM_C101470WA: null, heterozygous diploid, competitive growth, solid SLAD media PMID:20949076
- CAALFM_C101630WA: null, heterozygous diploid, competitive growth, solid SLAD media PMID:20949076
- CAALFM_C101930WA: null, heterozygous diploid, competitive growth, solid SLAD media PMID:20949076
- CAALFM_C102890CA: null, heterozygous diploid, competitive growth, solid SLAD media PMID:20949076
- CAALFM_C104200CA: null, heterozygous diploid, competitive growth, solid SLAD media PMID:20949076
- CAALFM_C104490WA: null, heterozygous diploid, competitive growth, solid SLAD media PMID:20949076
- CAALFM_C104780CA: null, heterozygous diploid, competitive growth, solid SLAD media PMID:20949076
- CAALFM_C105360CA: null, heterozygous diploid, competitive growth, solid SLAD media PMID:20949076
- CAALFM_C105890WA: null, heterozygous diploid, competitive growth, solid SLAD media PMID:20949076
- CAALFM_C105980WA: null, homozygous diploid, classical genetics, decreased agar invasion PMID:22073120
- CAALFM_C106420CA: null, heterozygous diploid, competitive growth, solid SLAD media PMID:20949076
- CAALFM_C106430CA (uncharacterized protein): null, heterozygous diploid, competitive growth, solid SLAD media PMID:20949076
- CAALFM_C106590CA: null, heterozygous diploid, competitive growth, solid SLAD media PMID:20949076
- CAALFM_C106890CA: null, heterozygous diploid, competitive growth, solid SLAD media PMID:20949076
- CAALFM_C107470CA: null, heterozygous diploid, competitive growth, solid SLAD media PMID:20949076
- CAALFM_C107490CA: null, heterozygous diploid, competitive growth, solid SLAD media PMID:20949076
- CAALFM_C107690CA: null, heterozygous diploid, competitive growth, solid SLAD media PMID:20949076
- CAALFM_C107850CA: null, heterozygous diploid, competitive growth, solid SLAD media PMID:20949076
- CAALFM_C110140CA: null, heterozygous diploid, competitive growth, solid SLAD media PMID:20949076
- CAALFM_C110170WA: null, heterozygous diploid, competitive growth, solid SLAD media PMID:20949076
- CAALFM_C110520WA: null, heterozygous diploid, competitive growth, solid SLAD media PMID:20949076
- CAALFM_C110580CA: null, heterozygous diploid, competitive growth, solid SLAD media PMID:20949076
- CAALFM_C111610CA: null, heterozygous diploid, competitive growth, solid SLAD media PMID:20949076
- CAALFM_C111850WA: null, heterozygous diploid, competitive growth, solid SLAD media PMID:20949076
- CAALFM_C111900CA (uncharacterized protein): null, heterozygous diploid, competitive growth, solid SLAD media PMID:20949076
- CAALFM_C112330WA: null, heterozygous diploid, competitive growth, solid SLAD media PMID:20949076
- CAALFM_C113280CA: null, heterozygous diploid, competitive growth, solid SLAD media PMID:20949076
- CAALFM_C113290WA: null, heterozygous diploid, competitive growth, solid SLAD media PMID:20949076
- CAALFM_C113490CA (uncharacterized protein): null, heterozygous diploid, competitive growth, solid SLAD media PMID:20949076
- CAALFM_C113810WA (uncharacterized protein): null, heterozygous diploid, competitive growth, solid SLAD media PMID:20949076
- CAALFM_C200540WA: null, heterozygous diploid, competitive growth, solid SLAD media PMID:20949076
- CAALFM_C201240CA: null, heterozygous diploid, competitive growth, solid SLAD media PMID:20949076
- CAALFM_C201420CA: null, heterozygous diploid, competitive growth, solid SLAD media PMID:20949076
- CAALFM_C201450CA: null, heterozygous diploid, competitive growth, solid SLAD media PMID:20949076
- CAALFM_C201490CA: null, heterozygous diploid, competitive growth, solid SLAD media PMID:20949076
- CAALFM_C201660CA: null, heterozygous diploid, competitive growth, solid SLAD media PMID:20949076
- CAALFM_C201680CA: null, heterozygous diploid, competitive growth, solid SLAD media PMID:20949076
- CAALFM_C202580WA: null, heterozygous diploid, competitive growth, solid SLAD media PMID:20949076
- CAALFM_C203260WA: null, heterozygous diploid, competitive growth, solid SLAD media PMID:20949076
- CAALFM_C203570CA: null, heterozygous diploid, competitive growth, solid SLAD media PMID:20949076
- CAALFM_C203830WA: null, heterozygous diploid, competitive growth, solid SLAD media PMID:20949076
- CAALFM_C203970WA: null, heterozygous diploid, competitive growth, solid SLAD media PMID:20949076
- CAALFM_C204180CA: null, heterozygous diploid, competitive growth, solid SLAD media PMID:20949076
- CAALFM_C205350CA: null, heterozygous diploid, competitive growth, solid SLAD media PMID:20949076
- CAALFM_C206160WA: null, heterozygous diploid, competitive growth, solid SLAD media PMID:20949076
- CAALFM_C207390CA: null, heterozygous diploid, competitive growth, solid SLAD media PMID:20949076
- CAALFM_C207550WA: null, heterozygous diploid, competitive growth, solid SLAD media PMID:20949076
- CAALFM_C209050CA (uncharacterized protein): null, heterozygous diploid, competitive growth, solid SLAD media PMID:20949076
- CAALFM_C209780CA: null, heterozygous diploid, competitive growth, solid SLAD media PMID:20949076
- CAALFM_C209800CA: null, heterozygous diploid, competitive growth, solid SLAD media PMID:20949076
- CAALFM_C210320CA: null, heterozygous diploid, competitive growth, solid SLAD media PMID:20949076
- CAALFM_C210730WA: null, heterozygous diploid, competitive growth, solid SLAD media PMID:20949076
- CAALFM_C300440WA: null, heterozygous diploid, competitive growth, solid SLAD media PMID:20949076
- CAALFM_C300570CA: null, heterozygous diploid, competitive growth, solid SLAD media PMID:20949076
- CAALFM_C301120WA (uncharacterized protein): null, heterozygous diploid, competitive growth, solid SLAD media PMID:20949076
- CAALFM_C301950CA: null, heterozygous diploid, competitive growth, solid SLAD media PMID:20949076
- CAALFM_C302410CA: null, heterozygous diploid, competitive growth, solid SLAD media PMID:20949076
- CAALFM_C303210WA: null, heterozygous diploid, competitive growth, solid SLAD media PMID:20949076
- CAALFM_C303460CA: null, heterozygous diploid, competitive growth, solid SLAD media PMID:20949076
- CAALFM_C303540WA: null, heterozygous diploid, competitive growth, solid SLAD media PMID:20949076
- CAALFM_C303560WA: null, heterozygous diploid, competitive growth, solid SLAD media PMID:20949076
- CAALFM_C304310CA: null, heterozygous diploid, competitive growth, solid SLAD media PMID:20949076
- CAALFM_C305150WA: null, heterozygous diploid, competitive growth, solid SLAD media PMID:20949076
- CAALFM_C305290CA: null, heterozygous diploid, competitive growth, solid SLAD media PMID:20949076
- CAALFM_C306550CA: null, heterozygous diploid, competitive growth, solid SLAD media PMID:20949076
- CAALFM_C306750WA: null, heterozygous diploid, competitive growth, solid SLAD media PMID:20949076
- CAALFM_C307070CA: null, heterozygous diploid, competitive growth, solid SLAD media PMID:20949076
- CAALFM_C400190WA (uncharacterized protein): null, heterozygous diploid, competitive growth, solid SLAD media PMID:20949076
- CAALFM_C400260WA: null, heterozygous diploid, competitive growth, solid SLAD media PMID:20949076
- CAALFM_C401340WA: null, heterozygous diploid, competitive growth, solid SLAD media PMID:20949076
- CAALFM_C401430CA: null, heterozygous diploid, competitive growth, solid SLAD media PMID:20949076
- CAALFM_C401560CA (ubiquitin-ubiquitin ligase): null, heterozygous diploid, competitive growth, solid SLAD media PMID:20949076
- CAALFM_C401780CA: null, heterozygous diploid, competitive growth, solid SLAD media PMID:20949076
- CAALFM_C401800WA: null, heterozygous diploid, competitive growth, solid SLAD media PMID:20949076
- CAALFM_C402160CA: null, heterozygous diploid, competitive growth, solid SLAD media PMID:20949076
- CAALFM_C402330CA (uncharacterized protein): null, heterozygous diploid, competitive growth, solid SLAD media PMID:20949076
- CAALFM_C402430WA: null, heterozygous diploid, competitive growth, solid SLAD media PMID:20949076
- CAALFM_C403320WA: null, heterozygous diploid, competitive growth, solid SLAD media PMID:20949076
- CAALFM_C403880WA: null, heterozygous diploid, competitive growth, solid SLAD media PMID:20949076
- CAALFM_C404020CA: null, heterozygous diploid, competitive growth, solid SLAD media PMID:20949076
- CAALFM_C404180CA: null, heterozygous diploid, competitive growth, solid SLAD media PMID:20949076
- CAALFM_C404440WA: null, heterozygous diploid, competitive growth, solid SLAD media PMID:20949076
- CAALFM_C405220CA: null, heterozygous diploid, competitive growth, solid SLAD media PMID:20949076
- CAALFM_C405440CA: null, heterozygous diploid, competitive growth, solid SLAD media PMID:20949076
- CAALFM_C405580CA (uncharacterized protein): null, heterozygous diploid, competitive growth, solid SLAD media PMID:20949076
- CAALFM_C405890WA: null, heterozygous diploid, competitive growth, solid SLAD media PMID:20949076
- CAALFM_C406850CA: null, heterozygous diploid, competitive growth, solid SLAD media PMID:20949076
- CAALFM_C406860CA: null, heterozygous diploid, competitive growth, solid SLAD media PMID:20949076
- CAALFM_C407130WA: null, heterozygous diploid, competitive growth, solid SLAD media PMID:20949076
- CAALFM_C500380WA: null, heterozygous diploid, competitive growth, solid SLAD media PMID:20949076
- CAALFM_C500760WA: null, heterozygous diploid, competitive growth, solid SLAD media PMID:20949076
- CAALFM_C501900CA: null, heterozygous diploid, competitive growth, solid SLAD media PMID:20949076
- CAALFM_C502010CA: null, heterozygous diploid, competitive growth, solid SLAD media PMID:20949076
- CAALFM_C502320CA: null, heterozygous diploid, competitive growth, solid SLAD media PMID:20949076
- CAALFM_C502390CA: null, heterozygous diploid, competitive growth, solid SLAD media PMID:20949076
- CAALFM_C503040WA: null, heterozygous diploid, competitive growth, solid SLAD media PMID:20949076
- CAALFM_C503530CA: null, heterozygous diploid, competitive growth, solid SLAD media PMID:20949076
- CAALFM_C503940CA: null, heterozygous diploid, competitive growth, solid SLAD media PMID:20949076
- CAALFM_C504860CA: null, heterozygous diploid, competitive growth, solid SLAD media PMID:20949076
- CAALFM_C600500CA: null, heterozygous diploid, competitive growth, solid SLAD media PMID:20949076
- CAALFM_C600550WA: null, heterozygous diploid, competitive growth, solid SLAD media PMID:20949076
- CAALFM_C601350WA: null, heterozygous diploid, competitive growth, solid SLAD media PMID:20949076
- CAALFM_C601560WA: null, heterozygous diploid, competitive growth, solid SLAD media PMID:20949076
- CAALFM_C601810WA: null, heterozygous diploid, competitive growth, solid SLAD media PMID:20949076
- CAALFM_C602370CA: null, heterozygous diploid, competitive growth, solid SLAD media PMID:20949076
- CAALFM_C602530CA: null, heterozygous diploid, competitive growth, solid SLAD media PMID:20949076
- CAALFM_C602550WA: null, heterozygous diploid, competitive growth, solid SLAD media PMID:20949076
- CAALFM_C602960WA: null, heterozygous diploid, competitive growth, solid SLAD media PMID:20949076
- CAALFM_C603470WA: null, heterozygous diploid, competitive growth, solid SLAD media PMID:20949076
- CAALFM_C604110WA: null, heterozygous diploid, competitive growth, solid SLAD media PMID:20949076
- CAALFM_C700230WA: null, heterozygous diploid, competitive growth, solid SLAD media PMID:20949076
- CAALFM_C700430WA: null, heterozygous diploid, competitive growth, solid SLAD media PMID:20949076
- CAALFM_C701030CA: null, heterozygous diploid, competitive growth, solid SLAD media PMID:20949076
- CAALFM_C701100CA: null, heterozygous diploid, competitive growth, solid SLAD media PMID:20949076
- CAALFM_C701570CA: null, heterozygous diploid, competitive growth, solid SLAD media PMID:20949076
- CAALFM_C701650WA: null, heterozygous diploid, competitive growth, solid SLAD media PMID:20949076
- CAALFM_C701720WA: null, heterozygous diploid, competitive growth, solid SLAD media PMID:20949076
- CAALFM_C702100WA: null, heterozygous diploid, competitive growth, solid SLAD media PMID:20949076
- CAALFM_C702260WA: null, heterozygous diploid, competitive growth, solid SLAD media PMID:20949076
- CAALFM_C702480WA: null, heterozygous diploid, competitive growth, solid SLAD media PMID:20949076
- CAALFM_C702540WA: null, heterozygous diploid, competitive growth, solid SLAD media PMID:20949076
- CAALFM_C703460WA: null, heterozygous diploid, competitive growth, solid SLAD media PMID:20949076
- CAALFM_C703560WA: null, heterozygous diploid, competitive growth, solid SLAD media PMID:20949076
- CAALFM_CR00870CA: null, heterozygous diploid, competitive growth, solid SLAD media PMID:20949076
- CAALFM_CR01380WA (uncharacterized protein): null, heterozygous diploid, competitive growth, solid SLAD media PMID:20949076
- CAALFM_CR01420WA: null, heterozygous diploid, competitive growth, solid SLAD media PMID:20949076
- CAALFM_CR02030CA: null, heterozygous diploid, competitive growth, solid SLAD media PMID:20949076
- CAALFM_CR02260CA: null, heterozygous diploid, competitive growth, solid SLAD media PMID:20949076
- CAALFM_CR02460WA: null, heterozygous diploid, competitive growth, solid SLAD media PMID:20949076
- CAALFM_CR03560WA (uncharacterized protein): null, heterozygous diploid, competitive growth, solid SLAD media PMID:20949076
- CAALFM_CR03980WA: null, heterozygous diploid, competitive growth, solid SLAD media PMID:20949076
- CAALFM_CR04680CA: null, heterozygous diploid, competitive growth, solid SLAD media PMID:20949076
- CAALFM_CR04760CA: null, heterozygous diploid, competitive growth, solid SLAD media PMID:20949076
- CAALFM_CR04920WA: null, heterozygous diploid, competitive growth, solid SLAD media PMID:20949076
- CAALFM_CR05440WA: null, heterozygous diploid, competitive growth, solid SLAD media PMID:20949076
- CAALFM_CR05450CA: null, heterozygous diploid, competitive growth, solid SLAD media PMID:20949076
- CAALFM_CR05800CA (uncharacterized protein): null, heterozygous diploid, competitive growth, solid SLAD media PMID:20949076
- CAALFM_CR06450WA: null, heterozygous diploid, competitive growth, solid SLAD media PMID:20949076
- CAALFM_CR06870CA: null, heterozygous diploid, competitive growth, solid SLAD media PMID:20949076
- CAALFM_CR06920WA: null, homozygous diploid, classical genetics, both in vitro on RPMI 1640 agar plates and ex vivo on HeLa e PMID:41263677
- CAALFM_CR07640CA: null, heterozygous diploid, competitive growth, solid SLAD media PMID:20949076
- CAALFM_CR08350WA: null, heterozygous diploid, competitive growth, solid SLAD media PMID:20949076
- CAALFM_CR08480CA: null, heterozygous diploid, competitive growth, solid SLAD media PMID:20949076
- CAALFM_CR08670CA (uncharacterized protein): null, heterozygous diploid, competitive growth, solid SLAD media PMID:20949076
- CAALFM_CR09440CA: null, heterozygous diploid, competitive growth, solid SLAD media PMID:20949076
- CAALFM_CR09530CA: null, heterozygous diploid, competitive growth, solid SLAD media PMID:20949076
- CAALFM_CR09590WA: null, heterozygous diploid, competitive growth, solid SLAD media PMID:20949076
- CAALFM_CR10380CA: null, heterozygous diploid, competitive growth, solid SLAD media PMID:20949076
- CAALFM_CR10400WA: null, heterozygous diploid, competitive growth, solid SLAD media PMID:20949076
- CAALFM_CR10500CA: null, heterozygous diploid, competitive growth, solid SLAD media PMID:20949076
- CAALFM_CR10730CA: null, heterozygous diploid, competitive growth, solid SLAD media PMID:20949076
- CAT8: null, heterozygous diploid, competitive growth, solid SLAD media PMID:20949076
- CCC1: null, heterozygous diploid, competitive growth, solid SLAD media PMID:20949076
- CCE1: null, heterozygous diploid, competitive growth, solid SLAD media PMID:20949076
- CCH1: null, homozygous diploid, classical genetics PMID:22886468
- CCT8: null, heterozygous diploid, competitive growth, solid SLAD media PMID:20949076
- CDC10: null, homozygous diploid, classical genetics, solid serum-containing medium PMID:12819094
- CDC11: null, homozygous diploid, classical genetics, solid serum-containing medium PMID:12819094; null, homozygous diploid, classical genetics PMID:12181342
- CDC14: reduction of function, homozygous diploid, classical genetics, solid Spider medium PMID:36876065; null, homozygous diploid, classical genetics, Solid Spider medium PMID:36876065
- CDC39: null, heterozygous diploid, competitive growth, solid SLAD media PMID:20949076
- CDS1: null, heterozygous diploid, competitive growth, solid SLAD media PMID:20949076
- CHS2: null, heterozygous diploid, competitive growth, solid SLAD media PMID:20949076
- CLA4: null, homozygous diploid, classical genetics, agar invasion in 20% fetal bovine serum PMID:33051364
- CLN3: null, heterozygous diploid, competitive growth, solid SLAD media PMID:20949076
- COX12: null, heterozygous diploid, competitive growth, solid SLAD media PMID:20949076
- COX15: null, heterozygous diploid, competitive growth, solid SLAD media PMID:20949076
- CPH1: null, heterozygous diploid, competitive growth, solid SLAD media PMID:20949076
- CRN1: null, heterozygous diploid, competitive growth, solid SLAD media PMID:20949076

Phenotype: invasive growth: decreased
Penetration of cells into a solid substrate during filamentous growth.
